Organism: Sus scrofa
Source: Gene Ontology annotations
Aspect: cellular component
Evidence codes: IBA biological aspect of ancestor; IDA direct assay; IEA electronic annotation; ISS sequence or structural similarity

Genes annotated directly (15):
- COQ5 (coenzyme Q5, methyltransferase): colocalizes with, IEA | located in, IEA
- COX6C (cytochrome c oxidase subunit 6C): is active in, IBA; IEA | located in, IEA; ISS
- GOT2 (glutamic-oxaloacetic transaminase 2): located in, ISS
- MIMS1: is active in, IBA; IEA
- MIMS2: is active in, IBA; IEA
- OTC (ornithine transcarbamylase): located in, ISS
- SDHA (succinate dehydrogenase complex flavoprotein subunit A): located in, IDA PMID:17480203; IEA
- SDHB (succinate dehydrogenase complex iron sulfur subunit B): located in, IDA PMID:17480203; IEA; ISS
- SDHC (succinate dehydrogenase complex subunit C): located in, IDA PMID:17480203; IEA
- SDHD (succinate dehydrogenase complex subunit D): located in, IDA PMID:17480203; ISS; IEA
- SIRT3 (sirtuin 3): part of, IEA
- SIRT4 (sirtuin 4): part of, IEA
- SIRT5 (sirtuin 5): part of, IEA
- SLC25A11 (solute carrier family 25 member 11): located in, IEA; ISS | is active in, IBA
- SLC25A19 (solute carrier family 25 member 19): is active in, IBA; IEA

Genes annotated directly: located in, IEA (239):
A0A286ZPV3, A0A286ZVX2, A0A287A2B0, A0A287AE89, A0A287AK69, A0A287ANB6, A0A287AX33, A0A287BHP6, A0A287BND8, A0A4X1UTD2, A0A4X1VN62, A0A5G2Q8K3, A0A5G2QZ38, A0A5G2R965, A0A5G2RCF3, A0A8D1SQW2, A0A8D1YIM5, A0A8W4F6I5, A0A8W4F6V0, A0A8W4F7B9, A0A8W4F8N9, A0A8W4F9M6, A0A8W4FEF6, A0A8W4FJ79, A0A8W4FJ86,
A0A8W4FJH2, A0A8W4FK40, A0A8W4FKA9, A0A8W4FKW4, A0A8W4FLN8, A0A8W4FNI8, A0A8W4FNT0, ABCB8, ACAD9, ACADVL, AIFM1, AIFM3, ALAS1, ALAS2, APOO, APOOL, AQP8, ATAD3A, ATP5F1D, ATP5ME, ATP5MF, ATP5PD, ATP5PF, ATP5PO, ATP6,
BOK, CABS1, CCDC51, CHCHD3, CHCHD6, CKMT1A, CKMT2, COA8, COQ10A, COQ10B, COQ3, COQ4, COQ6, COX20, COX6A1, COX6B2, COX7A2L, COX7B2, COX8A, COX8B, COX8C, COXFA4, COXFA4L2, COXFA4L3, CPT2,
CRAT, CRLS1, CYP11B2, CYP24A1, CYP27A1, CYP2U1, DELE1, DMAC2L, DNAJC15, DNAJC19, DNAJC30, DUSP18, ERAL1, F1RWZ8, FECH, FLVCR1, FOXRED1, FPGS, GATM, GUF1, HADHB, HCCS, HIGD1A, IFI6, IMMP1L,
IMMP2L, IMMT, KCNK16, KCNK9, LETM1, LETM2, LETMD1, LOC100513346, LOC102159422, LOC106507363, LRRK2, MCU, MCUB, METTL1, MICOS10, MICU1, MICU2, MICU3, MPV17L2, MRPL1, MRPL10, MRPL11, MRPL12, MRPL14, MRPL16,
MRPL18, MRPL2, MRPL3, MRPL30, MRPL38, MRPL4, MRPL43, MRPL46, MRPL48, MRPL58, MRPS11, MRPS17, MRPS18A, MRPS18C, MRPS2, MRPS25, MRPS27, MRPS5, MRPS6, MRPS7, MRPS9, MTFP1, MTG1, MTG2, NDUFA11,
NDUFA12, NDUFA13, NDUFA2, NDUFA3, NDUFAF6, NDUFB11, NDUFB2, NDUFB3, NDUFB7, NDUFB9, NDUFC1, NDUFC2, NDUFS2, NDUFS3, NDUFS4, NDUFS8, NDUFV2, NEU4, NME4, NME6, NNT, OPA1, PDE2A, PGS1, PHB1,
PHB2, PINK1, PISD, PMPCA, PTCD3, SCO1, SCO2, SHMT2, SLC25A14, SLC25A15, SLC25A21, SLC25A23, SLC25A24, SLC25A25, SLC25A28, SLC25A3, SLC25A32, SLC25A33, SLC25A34, SLC25A35, SLC25A36, SLC25A37, SLC25A38, SLC25A40, SLC25A41,
SLC25A43, SLC25A47, SLC25A48, SLC25A53, SLC30A2, SLC41A3, SLC8B1, SMDT1, SPHK2, SRC, STOML2, SURF1, TAFAZZIN, TAMM41, TIMM10B, TIMM13, TIMM17A, TIMM17B, TIMM21, TIMM22, TIMM23, TIMM29, TIMM44, TIMM8A, TIMM8B,
TIMM9, TMEM11, TMEM160, TMEM177, TMEM186, TMEM242, TMEM70, TOMM40, TWNK, TYMS, UQCC6, UQCRB, UQCRC1, UQCRH

Genes annotated directly: located in, IEA; ISS (6):
CYP2E1, RPS3, RSAD2, ND1, AMBP, CLU

Genes annotated directly: is active in, IBA | located in, IEA (50):
- A0A8D0RAI5
- ABCB10 (ATP binding cassette subfamily B member 10)
- ABCB7 (ATP binding cassette subfamily B member 7)
- ATP5F1C (ATP synthase F1 subunit gamma)
- ATP5PB (ATP synthase peripheral stalk-membrane subunit b)
- BCS1L (BCS1 homolog, ubiquinol-cytochrome c reductase complex chaperone)
- BDH1 (3-hydroxybutyrate dehydrogenase 1)
- CHDH (choline dehydrogenase)
- COA3 (cytochrome c oxidase assembly factor 3)
- COQ2 (coenzyme Q2, polyprenyltransferase)
- COQ7 (coenzyme Q7, hydroxylase)
- COQ9 (coenzyme Q9)
- COX11 (cytochrome c oxidase copper chaperone COX11)
- COX16 (cytochrome c oxidase assembly factor COX16)
- COX4I2 (cytochrome c oxidase subunit 4I2)
- DHODH (dihydroorotate dehydrogenase (quinone))
- DMAC1 (distal membrane arm assembly component 1)
- EFHD1 (EF-hand domain family member D1)
- ETFDH (electron transfer flavoprotein dehydrogenase)
- EXOG (exo/endonuclease G)
- F1SMF9
- GHITM (growth hormone inducible transmembrane protein)
- I3L7G3
- K7GS22
- LOC100626988 (nitric oxide-associated protein 1)
- MCUR1 (mitochondrial calcium uniporter regulator 1)
- MPC1 (mitochondrial pyruvate carrier 1)
- MPC1L (mitochondrial pyruvate carrier 1 like)
- MRS2 (magnesium transporter MRS2)
- NDUFA7 (NADH:ubiquinone oxidoreductase subunit A7)
- NDUFAF3 (NADH:ubiquinone oxidoreductase complex assembly factor 3)
- NDUFS1 (NADH:ubiquinone oxidoreductase core subunit S1)
- OCIAD2 (OCIA domain containing 2)
- OMA1 (OMA1 zinc metallopeptidase)
- PARL (presenilin associated rhomboid like)
- PPOX (protoporphyrinogen oxidase)
- RCC1L (RCC1 like)
- RDH13 (retinol dehydrogenase 13)
- SLC25A12 (solute carrier family 25 member 12)
- SLC25A22 (solute carrier family 25 member 22)
- SLC25A26 (solute carrier family 25 member 26)
- SLC25A27 (solute carrier family 25 member 27)
- SLC25A30 (solute carrier family 25 member 30)
- SLC25A31 (solute carrier family 25 member 31)
- SLC25A4 (solute carrier family 25 member 4)
- SLC25A5 (solute carrier family 25 member 5)
- TRAP1 (TNF receptor associated protein 1)
- TTC19 (tetratricopeptide repeat domain 19)
- UQCC3 (ubiquinol-cytochrome c reductase complex assembly factor 3)
- UQCC4 (ubiquinol-cytochrome c reductase complex assembly factor 4)

Genes annotated directly: is active in, IBA; IEA | located in, IEA (7):
NDUFS5, NDUFS6, OXA1L, SLC25A10, SLC25A13, SLC25A16, UQCR11

Genes annotated directly: is active in, IBA (12):
ENDOG LOC100519366 SFXN2 SMIM20 COX18 ADCK1 COX6B1 SFXN4 SFXN3 HSPD1 COX15 MTLN

Genes annotated directly: is active in, IEA | located in, IEA (29):
- COX7B (cytochrome c oxidase subunit 7B)
- TIMM50
- ATPAF2 (ATP synthase mitochondrial F1 complex assembly factor 2)
- NDUFB5 (NADH:ubiquinone oxidoreductase subunit B5)
- SLC25A42 (solute carrier family 25 member 42)
- UQCRC2 (ubiquinol-cytochrome c reductase core protein 2)
- NDUFA6 (NADH:ubiquinone oxidoreductase subunit A6)
- NDUFV1 (NADH:ubiquinone oxidoreductase core subunit V1)
- COX6A2 (cytochrome c oxidase subunit 6A2)
- SPG7 (SPG7 matrix AAA peptidase subunit, paraplegin)
- COX5A (cytochrome c oxidase subunit 5A)
- NDUFB1 (NADH:ubiquinone oxidoreductase subunit B1)
- NDUFB10 (NADH:ubiquinone oxidoreductase subunit B10)
- SLC25A39 (solute carrier family 25 member 39)
- NDUFB4 (NADH:ubiquinone oxidoreductase subunit B4)
- SLC25A51 (solute carrier family 25 member 51)
- ROMO1 (reactive oxygen species modulator 1)
- PTPMT1 (protein tyrosine phosphatase mitochondrial 1)
- UQCRQ (ubiquinol-cytochrome c reductase complex III subunit VII)
- GPD2 (glycerol-3-phosphate dehydrogenase 2)
- NDUFAB1 (NADH:ubiquinone oxidoreductase subunit AB1)
- NDUFB8 (NADH:ubiquinone oxidoreductase subunit B8)
- CYC1 (cytochrome c1)
- NDUFA5 (NADH:ubiquinone oxidoreductase subunit A5)
- TMEM126A (transmembrane protein 126A)
- AFG3L2 (AFG3 like matrix AAA peptidase subunit 2)
- SLC25A45 (solute carrier family 25 member 45)
- MPC2 (mitochondrial pyruvate carrier 2)
- NDUFA1 (NADH:ubiquinone oxidoreductase subunit A1)

Genes annotated directly: is active in, IEA (6):
- SLC22A14 (solute carrier family 22 member 14)
- UQCC5
- STMP1 (short transmembrane mitochondrial protein 1)
- TMEM223 (transmembrane protein 223)
- SLC6A6 (solute carrier family 6 member 6)
- L2HGDH (L-2-hydroxyglutarate dehydrogenase)

Genes annotated directly: is active in, IBA | located in, IEA; ISS (4):
UCP3 COX4I1 UCP2 SLC25A6

Genes annotated directly: is active in, IBA | located in, ISS; IEA (5):
COX5B, CYP11A1, CYP11B1, PET100, SFXN1

Genes annotated directly: located in, ISS; IEA (10):
- ATP5F1A (ATP synthase F1 subunit alpha)
- HADHA (hydroxyacyl-CoA dehydrogenase trifunctional multienzyme complex subunit alpha)
- LDHB (lactate dehydrogenase B)
- MICOS13 (mitochondrial contact site and cristae organizing system subunit 13)
- COX1 (cytochrome c oxidase subunit I)
- CYTB (cytochrome b)
- COX7A1 (cytochrome c oxidase subunit 7A1)
- NDUFB6 (NADH:ubiquinone oxidoreductase subunit B6)
- COX2 (cytochrome c oxidase subunit II)
- ND4L (NADH dehydrogenase subunit 4L)

Genes annotated directly: is active in, IEA | located in, ISS; IEA (7):
- COX3 (cytochrome c oxidase subunit III)
- ND2 (NADH dehydrogenase subunit 2)
- ND5 (NADH dehydrogenase subunit 5)
- COX7C (cytochrome c oxidase subunit 7C)
- ND4 (NADH dehydrogenase subunit 4)
- ND6 (NADH dehydrogenase subunit 6)
- ND3 (NADH dehydrogenase subunit 3)

Further genes annotated to more specific terms (11):
- I3LDV8
- GRPEL2 (GrpE like 2, mitochondrial)
- COQ8A (coenzyme Q8A)
- ATPSCKMT (ATP synthase c subunit lysine N-methyltransferase)
- CHCHD10 (coiled-coil-helix-coiled-coil-helix domain containing 10)
- A0A287AD92
- NDUFAF1 (NADH:ubiquinone oxidoreductase complex assembly factor 1)
- NDUFAF5 (NADH:ubiquinone oxidoreductase complex assembly factor 5)
- TMEM126B (transmembrane protein 126B)
- DNAJC11 (DnaJ heat shock protein family (Hsp40) member C11)
- PDSS1 (decaprenyl diphosphate synthase subunit 1)

GO term: mitochondrial inner membrane
The inner, i.e. lumen-facing, lipid bilayer of the mitochondrial envelope. It is highly folded to form cristae.
Identifier: GO:0005743
Synonyms: inner mitochondrial membrane; inner mitochondrion membrane; mitochondrion inner membrane
Parent terms: is a organelle inner membrane; is a mitochondrial membrane
Child terms with annotated genes: mitochondrial crista (4); extrinsic component of mitochondrial inner membrane (7); mitochondrial crista junction (1); inner mitochondrial membrane protein complex (45); matrix side of mitochondrial inner membrane (3)
